# Folate-unresponsive megaloblastic anemia

Organism: Homo sapiens
Source: Human Phenotype Ontology gene annotations

A type of megaloblastic anemia that does not improve upon administration of folate. Since vitamin B12 acts by promoting recycling of folate, administration of vitamin B12 also does not improve this type of anemia.

Genes with this phenotype in their diseases (1):
- UMPS (uridine monophosphate synthetase): orotic aciduria (OMIM:258900)

Identifier: HP:0004826
Synonyms: Folate-unresponsive megaloblastic anaemia
Parent terms: is a Megaloblastic anemia
